FJX1
Homo sapiens, miEAA, miRTarBase mature

microRNAs (47):
- hsa-miR-548o-3p
- hsa-miR-6868-3p
- hsa-miR-548e-3p
- hsa-miR-4456
- hsa-miR-338-3p
- hsa-miR-1248
- hsa-miR-106b-5p
- hsa-miR-526b-3p
- hsa-miR-29c-3p
- hsa-miR-519b-3p
- hsa-miR-519d-3p
- hsa-miR-1323
- hsa-miR-519c-3p
- hsa-miR-29a-3p
- hsa-miR-93-5p
- hsa-miR-106a-5p
- hsa-miR-548a-3p
- hsa-miR-92b-3p
- hsa-miR-5582-3p
- hsa-miR-1237-3p
- hsa-miR-5590-3p
- hsa-miR-548az-3p
- hsa-miR-4796-3p
- hsa-miR-4299
- hsa-miR-6512-3p
- hsa-miR-29a-5p
- hsa-miR-548ar-3p
- hsa-miR-372-5p
- hsa-miR-7978
- hsa-miR-519a-3p
- hsa-miR-3606-3p
- hsa-miR-142-5p
- hsa-miR-20a-5p
- hsa-miR-513c-3p
- hsa-miR-513a-3p
- hsa-miR-17-5p
- hsa-miR-6720-5p
- hsa-miR-3180-5p
- hsa-miR-29b-3p
- hsa-miR-20b-5p
- hsa-miR-548q
- hsa-miR-888-5p
- hsa-miR-548ah-5p
- hsa-miR-3609
- hsa-miR-4530
- hsa-miR-548f-3p
- hsa-miR-3065-3p
